Organism: Mus musculus
Source: Alliance of Genome Resources curated wild-type expression (part 3 of 6)
Aspect: anatomical structure
Further genes annotated only to more specific terms: 326

Genes expressed here, continued:
- Ensa: (TS23, RNA in situ) PMID:16602821
- Entpd3: (TS22, RNA in situ) PMID:14681479
- Entpd4: (TS23, RNA in situ) PMID:16602821
- Entpd6: (TS22, RNA in situ) PMID:14681479
- Eomes: (TS23, RNA in situ) PMID:25191221; (TS23, RNA in situ) PMID:16602821; 20 more
- Epb41: (TS23, RNA in situ) PMID:16602821
- Epb41l2 (erythrocyte membrane protein band 4.1 like 2): (TS23, RNA in situ) PMID:16602821
- Epb41l3: (TS23, RNA in situ) PMID:16602821
- Epcam: (TS23, RNA in situ) PMID:16602821
- Epha1: (TS23, RNA in situ) PMID:16602821
- Epha2 (Eph receptor A2): (TS23, RNA in situ) PMID:16602821
- Epha3 (Eph receptor A3): (TS23, RNA in situ) PMID:16602821; (TS22, RNA in situ) PMID:14681479; 1 more
- Epha4: (TS21, western) PMID:32404061; (TS22, RNA in situ) PMID:14681479; 1 more
- Epha5 (Eph receptor A5): (TS25, knock-in reporter) PMID:19326470; (TS23, knock-in reporter) PMID:19326470; 2 more
- Epha6: (TS23, RNA in situ) PMID:16602821
- Epha7: (TS26, RNA in situ) PMID:12196586; (TS26, RNA in situ) PMID:21060110; 6 more
- Epha8: (TS23, RNA in situ) PMID:16602821
- Ephb1: (TS21, western) PMID:32404061; (TS23, RNA in situ) PMID:16602821
- Ephb2: (TS23, RNA in situ) PMID:16602821; (TS22, RNA in situ) PMID:14681479; 1 more
- Ephb3: (TS23, RNA in situ) PMID:16602821; (TS21, RNA in situ) PMID:8947026
- Ephb6: (TS22, RNA in situ) PMID:14681479; (TS23, RNA in situ) PMID:16602821
- Eps8: (TS23, RNA in situ) PMID:16602821
- Eps8l3: (TS22, RNA in situ) PMID:14681479
- Epyc: (TS23, RNA in situ) PMID:16602821
- Erc1: (TS26, RT-PCR) PMID:30995482
- Erc2: (TS23, RNA in situ) PMID:16602821; (TS27, RT-PCR) PMID:30995482; 4 more
- Ercc4: (TS23, RNA in situ) PMID:16602821
- Ercc5: (TS23, RNA in situ) PMID:16602821
- Erdr1x: (TS23, RNA in situ) PMID:16602821
- Erdr1y: (TS23, RNA in situ) PMID:16602821
- Erg: (TS22, RNA in situ) PMID:14681479
- Ergic3: (TS26, RT-PCR) PMID:30995482
- Erh: (TS22, RNA in situ) PMID:14681479
- Ern2 (endoplasmic reticulum to nucleus signalling 2): (TS23, RNA in situ) PMID:16602821
- Esco2: (TS22, RNA in situ) PMID:14681479
- Esd: (TS22, RNA in situ) PMID:14681479
- Espl1: (TS22, RNA in situ) PMID:14681479
- Esr1: (TS22, RNA in situ) PMID:14681479
- Esr2: (TS26, immunohistochemistry) PMID:17159139
- Ess2 (ess-2 splicing factor): (TS23, RNA in situ) PMID:16602821
- Etf1: (TS23, RNA in situ) PMID:16602821
- Etfa: (TS22, RNA in situ) PMID:14681479
- Etfdh: (TS22, RNA in situ) PMID:14681479
- Ets1: (TS22, RNA in situ) PMID:14681479
- Etv1: (TS23, RNA in situ) PMID:16602821; (TS26, RNA in situ) PMID:42336027; 2 more
- Etv3: (TS23, RNA in situ) PMID:16602821
- Etv5: (TS23, RNA in situ) PMID:16602821
- Etv6: (TS23, RNA in situ) PMID:16602821; (TS22, RNA in situ) PMID:14681479
- Eva1c: (TS27, immunohistochemistry) PMID:24040182; (TS22, RNA in situ) PMID:14681479; 1 more
- Evl: (TS23, RNA in situ) PMID:16602821
- Evx1: (TS23, RNA in situ) PMID:16602821
- Evx2: (TS23, RNA in situ) PMID:16602821
- Ewsr1: (TS26, RT-PCR) PMID:30995482; (TS27, RT-PCR) PMID:30995482; 1 more
- Exosc6: (TS23, RNA in situ) PMID:16602821
- Ext2: (TS23, RNA in situ) PMID:16602821
- Extl3: (TS22, RNA in situ) PMID:14681479
- Ezh2: (TS22, immunohistochemistry) PMID:24553933; (TS24, immunohistochemistry) PMID:24553933
- Ezr: (TS22, RNA in situ) PMID:14681479
- F2r: (TS23, RNA in situ) PMID:16602821
- F2rl1: (TS23, RNA in situ) PMID:16602821
- F2rl2: (TS23, RNA in situ) PMID:16602821
- F2rl3 (F2R like thrombin or trypsin receptor 3): (TS23, RNA in situ) PMID:16602821
- Fabp3: (TS22, RNA in situ) PMID:14681479
- Fabp4: (TS23, RNA in situ) PMID:16602821
- Fabp5: (TS23, RNA in situ) PMID:16602821
- Fabp7 (fatty acid binding protein 7, brain): (TS22, immunohistochemistry) PMID:28674667; (TS24, immunohistochemistry) PMID:20015616; 4 more
- Fads1: (TS22, RNA in situ) PMID:14681479
- Fam114a2: (TS22, RNA in situ) PMID:14681479
- Fam131a: (TS23, RNA in situ) PMID:16602821
- Fam171b: (TS23, RNA in situ) PMID:16602821
- Fam193b: (TS23, RNA in situ) PMID:16602821
- Fam222b: (TS23, RNA in situ) PMID:16602821
- Fam234b (family with sequence similarity 234, member B): (TS23, RNA in situ) PMID:16602821
- Farp1: (TS23, RNA in situ) PMID:16602821
- Farp2: (TS23, RNA in situ) PMID:16602821
- Fars2: (TS22, RNA in situ) PMID:14681479
- Farsb: (TS22, RNA in situ) PMID:14681479
- Fasn: (TS22, RNA in situ) PMID:14681479
- Fbxl5: (TS23, RNA in situ) PMID:16602821
- Fbxo38: (TS23, RNA in situ) PMID:16602821
- Fbxw2: (TS23, RNA in situ) PMID:16602821
- Fcer1g: (TS23, RNA in situ) PMID:16602821
- Fdft1: (TS22, RNA in situ) PMID:14681479
- Fdps: (TS22, RNA in situ) PMID:14681479
- Fem1a: (TS23, RNA in situ) PMID:16602821
- Fem1b: (TS23, RNA in situ) PMID:16602821
- Fem1c (fem 1 homolog c): (TS23, RNA in situ) PMID:16602821
- Fer: (TS23, RNA in situ) PMID:16602821
- Fes (Fes proto-oncogene, tyrosine kinase): (TS23, RNA in situ) PMID:16602821
- Fezf1 (Fez family zinc finger 1): (TS20, RNA in situ) PMID:34170322
- Fezf2: (TS20, RNA in situ) PMID:15188439; (TS26, RNA in situ) PMID:15188439; 4 more
- Fgf1: (TS23, RNA in situ) PMID:16602821
- Fgf11: (TS22, RNA in situ) PMID:14681479; (TS23, RNA in situ) PMID:16602821
- Fgf12: (TS22, RNA in situ) PMID:14681479
- Fgf13: (TS22, RNA in situ) PMID:14681479
- Fgf18: (TS22, RNA in situ) PMID:14681479
- Fgf6: (TS22, RNA in situ) PMID:14681479
- Fgfbp1: (TS22, immunohistochemistry) PMID:11819092
- Fgfr1: (TS22, RNA in situ) PMID:14681479; (TS23, RNA in situ) PMID:16602821
- Fgfr2: (TS23, RNA in situ) PMID:16602821; (TS22, RNA in situ) PMID:14681479
- Fgfr3: (TS23, RNA in situ) PMID:16602821; (TS22, RNA in situ) PMID:14681479
- Fgfr4: (TS23, RNA in situ) PMID:16602821; (TS22, RNA in situ) PMID:14681479
- Fgfrl1: (TS23, RNA in situ) PMID:16602821
- Fh1: (TS22, RNA in situ) PMID:17626619; (TS22, RNA in situ) PMID:14681479
- Fhl1: (TS22, RNA in situ) PMID:14681479
- Fkbp2: (TS23, RNA in situ) PMID:16602821
- Fkbp3: (TS22, RNA in situ) PMID:14681479
- Fkbp7: (TS23, RNA in situ) PMID:16602821
- Fktn: (TS23, RNA in situ) PMID:16602821
- Flot1: (TS22, RNA in situ) PMID:14681479
- Flrt2 (fibronectin leucine rich transmembrane protein 2): (TS23, RNA in situ) PMID:21673655; (TS23, RNA in situ) PMID:16602821
- Flt1: (TS23, RNA in situ) PMID:16602821
- Flt3: (TS23, RNA in situ) PMID:16602821
- Flt3l: (TS23, RNA in situ) PMID:16602821
- Flt4: (TS23, RNA in situ) PMID:16602821
- Fmo3: (TS23, RNA in situ) PMID:16602821
- Fmod: (TS23, RNA in situ) PMID:16602821
- Fmr1 (fragile X messenger ribonucleoprotein 1): (TS23, RNA in situ) PMID:16602821; (TS23, western) PMID:33323119
- Foxa1: (TS23, RNA in situ) PMID:16602821
- Foxa2: (TS23, RNA in situ) PMID:16602821
- Foxa3: (TS23, RNA in situ) PMID:16602821
- Foxb2: (TS22, RNA in situ) PMID:14681479
- Foxd1: (TS23, RNA in situ) PMID:16602821
- Foxd3: (TS23, RNA in situ) PMID:16602821; (TS22, RNA in situ) PMID:14681479
- Foxe3 (forkhead box E3): (TS22, RNA in situ) PMID:14681479
- Foxg1 (forkhead box G1): (TS23, RNA in situ) PMID:16602821; (TS20, immunohistochemistry) PMID:16957084
- Foxj2: (TS23, RNA in situ) PMID:16602821; (TS22, RNA in situ) PMID:14681479
- Foxk1: (TS23, RNA in situ) PMID:16602821
- Foxl1: (TS22, RNA in situ) PMID:14681479
- Foxm1: (TS22, RNA in situ) PMID:14681479; (TS23, RNA in situ) PMID:16602821
- Foxn1: (TS23, RNA in situ) PMID:16602821
- Foxn4: (TS23, RNA in situ) PMID:16602821
- Foxo1 (forkhead box O1): (TS23, RNA in situ) PMID:16602821
- Foxo3: (TS23, RNA in situ) PMID:16602821
- Foxo4 (forkhead box O4): (TS23, RNA in situ) PMID:16602821
- Foxp1: (TS27, immunohistochemistry) PMID:33525513; (TS24, immunohistochemistry) PMID:33525513; 2 more
- Foxp2: (TS26, immunohistochemistry) PMID:22821687; (TS21, RT-PCR) PMID:21368052; 5 more
- Foxp3: (TS23, RNA in situ) PMID:16602821
- Foxp4: (TS23, RNA in situ) PMID:16602821
- Fras1: (TS20, RNA in situ) PMID:32333816; (TS28, RNA in situ) PMID:32333816
- Frat2: (TS23, RNA in situ) PMID:21267068; (TS22, RNA in situ) PMID:14681479
- Frzb: (TS23, RNA in situ) PMID:21267068; (TS22, RNA in situ) PMID:14681479
- Fstl5: (TS23, RNA in situ) PMID:16602821
- Fth1: (TS22, RNA in situ) PMID:14681479; (TS23, RNA in situ) PMID:16602821
- Ftsj3: (TS23, RNA in situ) PMID:16602821
- Fubp1: (TS23, RNA in situ) PMID:16602821
- Fubp3: (TS22, RNA in situ) PMID:14681479
- Fuca1: (TS22, RNA in situ) PMID:14681479
- Fyco1: (TS23, RNA in situ) PMID:16602821
- Fyn: (TS22, RNA in situ) PMID:14681479
- Fzd1: (TS22, RNA in situ) PMID:14681479; (TS23, RNA in situ) PMID:21267068
- Fzd2: (TS22, RNA in situ) PMID:14681479; (TS22, RNA in situ) PMID:17953485; 1 more
- Fzd3 (frizzled class receptor 3): (TS28, RNA in situ) PMID:16487141; (TS23, RNA in situ) PMID:21267068; 1 more
- Fzd5: (TS21, RNA in situ) PMID:22266179; (TS22, RNA in situ) PMID:11335128
- Fzd6: (TS22, RNA in situ) PMID:14681479; (TS23, RNA in situ) PMID:21267068
- Fzd7: (TS23, RNA in situ) PMID:21267068; (TS24, immunohistochemistry) PMID:33525513; 2 more
- Fzd8: (TS22, RT-PCR) PMID:18799682; (TS22, RNA in situ) PMID:11335128; 3 more
- Fzd9: (TS23, RNA in situ) PMID:21267068
- G3bp1: (TS22, RNA in situ) PMID:14681479
- G6pc3 (glucose 6 phosphatase, catalytic, 3): (TS22, RNA in situ) PMID:14681479
- Gaa: (TS23, RNA in situ) PMID:16602821
- Gabbr1: (TS23, RNA in situ) PMID:16602821; (TS26, RT-PCR) PMID:30995482
- Gabpa: (TS22, RNA in situ) PMID:14681479
- Gabra1: (TS23, RNA in situ) PMID:16602821
- Gabra6: (TS23, RNA in situ) PMID:16602821
- Gabrb1: (TS22, RNA in situ) PMID:17953485; (TS22, RNA in situ) PMID:14681479
- Gabrb2: (TS23, RNA in situ) PMID:16602821; (TS22, RNA in situ) PMID:14681479; 1 more
- Gabrg1: (TS23, RNA in situ) PMID:16602821
- Gabrg2: (TS23, RNA in situ) PMID:16602821
- Gabrr2: (TS23, RNA in situ) PMID:16602821
- Gabrr3: (TS23, RNA in situ) PMID:16602821
- Gad1: (TS26, RNA in situ) PMID:37311798; (TS27, knock-in reporter) PMID:21561989; 4 more
- Gad2: (TS20, immunohistochemistry) PMID:23437266; (TS22, RNA in situ) PMID:17953485; 1 more
- Gadd45g: (TS22, RNA in situ) PMID:14681479
- Gak: (TS23, RNA in situ) PMID:16602821
- Gal: (TS23, RNA in situ) PMID:16602821
- Galk1: (TS22, RNA in situ) PMID:14681479
- Galnt1: (TS22, RNA in situ) PMID:14681479; (TS23, RNA in situ) PMID:16602821
- Galnt10: (TS22, RNA in situ) PMID:14681479
- Galnt17: (TS22, RNA in situ) PMID:14681479
- Galnt18: (TS22, RNA in situ) PMID:14681479
- Galnt5: (TS23, RNA in situ) PMID:16602821
- Galnt9: (TS22, RNA in situ) PMID:14681479
- Ganab: (TS22, RNA in situ) PMID:14681479
- Gap43: (TS22, immunohistochemistry) PMID:12106019; (TS20, RNA in situ) PMID:12106019; 7 more
- Gapdh: (TS22, RNA in situ) PMID:17626619; (TS22, RNA in situ) PMID:14681479
- Gars1: (TS22, RNA in situ) PMID:14681479
- Gart: (TS22, RNA in situ) PMID:14681479
- Gas1: (TS22, RNA in situ) PMID:11231094; (TS22, RNA in situ) PMID:14681479; 2 more
- Gas5: (TS22, RNA in situ) PMID:14681479
- Gata1: (TS22, RNA in situ) PMID:14681479
- Gata2: (TS22, RNA in situ) PMID:14681479; (TS23, immunohistochemistry) PMID:27321927
- Gata4: (TS23, immunohistochemistry) PMID:27321927
- Gata6: (TS23, RNA in situ) PMID:16602821
- Gbgt1: (TS22, RNA in situ) PMID:14681479
- Gbp2: (TS22, RNA in situ) PMID:14681479
- Gcat: (TS22, RNA in situ) PMID:14681479
- Gch1: (TS22, RNA in situ) PMID:14681479
- Gck: (TS22, RNA in situ) PMID:17626619
- Gclc: (TS22, RNA in situ) PMID:14681479
- Gcm2: (TS23, RNA in situ) PMID:16602821
- Gcnt1: (TS22, RNA in situ) PMID:14681479
- Gcsh: (TS22, RNA in situ) PMID:14681479
- Gdi2: (TS22, RNA in situ) PMID:14681479
- Gdnf: (TS23, RNA in situ) PMID:16602821
- Gemin2: (TS23, RNA in situ) PMID:16602821
- Gfap: (TS22, immunohistochemistry) PMID:21733846; (TS22, immunohistochemistry) PMID:27709799; 10 more
- Gfra4: (TS20, RNA in situ) PMID:10860579; (TS28, RNA in situ) PMID:10860579; 2 more
- Ggt7: (TS22, RNA in situ) PMID:14681479
- Ghitm: (TS22, RNA in situ) PMID:14681479
- Ghr: (TS23, RNA in situ) PMID:16602821
- Gins1: (TS22, RNA in situ) PMID:14681479
- Gja1: (TS22, RNA in situ) PMID:14681479
- Gja4: (TS23, RNA in situ) PMID:16602821
- Glb1: (TS22, RNA in situ) PMID:14681479
- Glce: (TS23, RNA in situ) PMID:16602821
- Gldc (glycine decarboxylase): (TS22, RNA in situ) PMID:14681479; (TS23, RNA in situ) PMID:16602821
- Gli1: (TS26, RNA in situ) PMID:14681189
- Gli2: (TS26, RNA in situ) PMID:14681189; (TS23, RNA in situ) PMID:16602821
- Gli3: (TS26, RNA in situ) PMID:14681189; (TS20, RNA in situ) PMID:16957084; 2 more
- Glo1: (TS23, RNA in situ) PMID:16602821
- Glra2 (glycine receptor, alpha 2 subunit): (TS26, RT-PCR) PMID:30995482
- Glrb: (TS22, RNA in situ) PMID:14681479
- Glrx2: (TS22, RNA in situ) PMID:14681479
- Gls: (TS22, RNA in situ) PMID:14681479
- Glud1 (glutamate dehydrogenase 1): (TS22, RNA in situ) PMID:14681479; (TS23, RNA in situ) PMID:16602821
- Glul: (TS22, RNA in situ) PMID:14681479
- Glycam1: (TS23, RNA in situ) PMID:16602821
- Gm12606: (TS21, RT-PCR) PMID:29209359
- Gm16701: (TS21, RNA in situ) PMID:33760820; (TS23, RNA in situ) PMID:33760820
- Gm20186: (TS22, RNA in situ) PMID:14681479
- Gm4129: (TS23, RNA in situ) PMID:16602821
- Gmds: (TS22, RNA in situ) PMID:14681479
- Gmppa: (TS23, RNA in situ) PMID:16602821
- Gmppb (GDP-mannose pyrophosphorylase B): (TS22, RNA in situ) PMID:14681479
- Gmpr2: (TS22, RNA in situ) PMID:14681479
- Gmps: (TS22, RNA in situ) PMID:14681479
- Gna12: (TS23, RNA in situ) PMID:16602821
- Gna13: (TS23, RNA in situ) PMID:16602821
- Gnai2: (TS22, RNA in situ) PMID:14681479
- Gnao1 (guanine nucleotide binding protein, alpha O): (TS22, RNA in situ) PMID:14681479
- Gnaq: (TS23, RNA in situ) PMID:16602821
- Gnas: (TS23, RNA in situ) PMID:16602821
- Gng7: (TS23, RNA in situ) PMID:16602821
- Gnpat: (TS22, RNA in situ) PMID:14681479
- Gnpnat1 (glucosamine-phosphate N-acetyltransferase 1): (TS22, RNA in situ) PMID:14681479
- Golga4: (TS22, RNA in situ) PMID:14681479
- Got1: (TS22, RNA in situ) PMID:14681479
- Got2: (TS22, RNA in situ) PMID:14681479
- Gp1bb: (TS23, RNA in situ) PMID:16602821
- Gpam: (TS22, RNA in situ) PMID:14681479
- Gpc6: (TS21, RNA in situ) PMID:10480909
- Gpd2: (TS22, RNA in situ) PMID:14681479
- Gphn: (TS23, RNA in situ) PMID:16602821
- Gpi1: (TS22, RNA in situ) PMID:17626619; (TS22, RNA in situ) PMID:14681479; 1 more
- Gpr101: (TS22, RNA in situ) PMID:14681479
- Gpr139: (TS26, RNA in situ) PMID:16378626
- Gpr157: (TS21, RT-PCR) PMID:27142930
- Gpr158: (TS23, RNA in situ) PMID:16602821
- Gpr183: (TS23, RNA in situ) PMID:16602821
- Gpr37: (TS23, RNA in situ) PMID:16602821
- Gpr6: (TS23, RNA in situ) PMID:16602821
- Gpt: (TS22, RNA in situ) PMID:14681479
- Gpt2: (TS22, RNA in situ) PMID:14681479
- Gpx1: (TS22, RNA in situ) PMID:14681479
- Gpx3: (TS23, RNA in situ) PMID:21948268
- Gpx6: (TS22, RNA in situ) PMID:14681479
- Gpx8: (TS22, RNA in situ) PMID:14681479
- Gramd1a: (TS26, RT-PCR) PMID:30995482
- Gramd1b: (TS26, RT-PCR) PMID:30995482
- Grhl1: (TS23, RNA in situ) PMID:16602821
- Gria1 (glutamate receptor, ionotropic, AMPA1 (alpha 1)): (TS22, RNA in situ) PMID:17953485; (TS22, RNA in situ) PMID:14681479
- Gria2: (TS23, RNA in situ) PMID:16602821
- Grid1: (TS23, RNA in situ) PMID:16602821
- Grin1: (TS23, RNA in situ) PMID:16602821; (TS22, RNA in situ) PMID:14681479; 2 more
- Grin2a: (TS23, RNA in situ) PMID:16602821
- Grin2b: (TS23, RNA in situ) PMID:16602821
- Grin2c: (TS23, RNA in situ) PMID:16602821
- Grin3b: (TS23, RNA in situ) PMID:16602821
- Grk2: (TS23, RNA in situ) PMID:16602821
- Grk3: (TS23, RNA in situ) PMID:16602821
- Grm1: (TS22, RNA in situ) PMID:17953485; (TS22, RNA in situ) PMID:14681479; 1 more
- Grm3: (TS23, RNA in situ) PMID:16602821; (TS22, RNA in situ) PMID:17953485; 1 more
- Grm4: (TS23, RNA in situ) PMID:16602821
- Grm5 (glutamate receptor, metabotropic 5): (TS23, RNA in situ) PMID:16602821
- Grm8: (TS23, RNA in situ) PMID:16602821
- Grn: (TS27, knock-in reporter) PMID:20737593; (TS22, RNA in situ) PMID:12889069; 1 more
- Grtp1 (GH regulated TBC protein 1): (TS23, RNA in situ) PMID:16602821
- Gsc2: (TS23, RNA in situ) PMID:16602821
- Gsk3a: (TS23, RNA in situ) PMID:16602821
- Gsk3b (glycogen synthase kinase 3 beta): (TS23, RNA in situ) PMID:21267068; (TS23, RNA in situ) PMID:16602821
- Gsn: (TS23, RNA in situ) PMID:16602821
- Gss: (TS22, RNA in situ) PMID:14681479
- Gsta1: (TS22, RNA in situ) PMID:14681479
- Gsta13: (TS22, RNA in situ) PMID:14681479
- Gsta2: (TS22, RNA in situ) PMID:14681479
- Gsta4: (TS22, RNA in situ) PMID:14681479
- Gstm2: (TS23, RNA in situ) PMID:16602821; (TS22, RNA in situ) PMID:14681479
- Gstm5: (TS22, RNA in situ) PMID:14681479
- Gstm7: (TS23, RNA in situ) PMID:16602821
- Gsto2: (TS22, RNA in situ) PMID:14681479
- Gstp1: (TS22, RNA in situ) PMID:14681479; (TS23, RNA in situ) PMID:16602821
- Gstp2: (TS22, RNA in situ) PMID:14681479
- Gstz1: (TS22, RNA in situ) PMID:14681479
- Gsx1: (TS22, RNA in situ) PMID:14681479
- Gsx2: (TS22, RT-PCR) PMID:18799682
- Gtf2e1: (TS22, RNA in situ) PMID:14681479
- Gtf3c2: (TS22, RNA in situ) PMID:14681479
- Gtpbp2: (TS23, RNA in situ) PMID:16602821
- Guca1a: (TS23, RNA in situ) PMID:16602821
- Gucy1a1: (TS22, RNA in situ) PMID:14681479
- Gucy1b1: (TS22, RNA in situ) PMID:14681479
- Guk1 (guanylate kinase 1): (TS22, RNA in situ) PMID:14681479
- Gusb: (TS22, RNA in situ) PMID:14681479
- Gyg1: (TS22, RNA in situ) PMID:14681479
- Gys1: (TS22, RNA in situ) PMID:14681479
- H2-Aa: (TS23, RNA in situ) PMID:16602821
- H2bc4: (TS22, RNA in situ) PMID:14681479
- Habp4: (TS23, RNA in situ) PMID:16602821
- Hacd3: (TS23, RNA in situ) PMID:16602821
- Hacd4: (TS23, RNA in situ) PMID:16602821
- Hace1: (TS23, RNA in situ) PMID:16602821
- Hacl1: (TS23, RNA in situ) PMID:16602821
- Hadha: (TS22, RNA in situ) PMID:14681479
- Hagh: (TS22, RNA in situ) PMID:14681479
- Hand1: (TS22, RNA in situ) PMID:14681479
- Hap1: (TS22, RNA in situ) PMID:14681479
- Hars1: (TS22, RNA in situ) PMID:14681479
- Haus6 (HAUS augmin-like complex, subunit 6): (TS22, RNA in situ) PMID:14681479
- Hbb-bs (hemoglobin, beta adult s chain): (TS23, RNA in situ) PMID:16602821
- Hbp1: (TS23, RNA in situ) PMID:21267068
- Hcfc2: (TS23, RNA in situ) PMID:16602821
- Hcrt: (TS23, RNA in situ) PMID:16602821
- Hdac1: (TS23, RNA in situ) PMID:16602821
- Hdac10: (TS23, RNA in situ) PMID:16602821
- Hdac2: (TS21, immunohistochemistry) PMID:18651664; (TS23, RNA in situ) PMID:16602821
- Hdac3: (TS23, RNA in situ) PMID:16602821
- Hdac5: (TS23, RNA in situ) PMID:16602821
- Hdac6: (TS23, RNA in situ) PMID:16602821
- Hddc3: (TS23, RNA in situ) PMID:16602821
- Hecw1: (TS22, RNA in situ) PMID:14681479
- Helz2: (TS22, RNA in situ) PMID:14681479
- Hepacam: (TS22, RNA in situ) PMID:14681479; (TS22, RNA in situ) PMID:17953485
- Herc3: (TS23, RNA in situ) PMID:16602821
- Hes1: (TS23, RNA in situ) PMID:16602821
- Hes3: (TS22, RNA in situ) PMID:14681479
- Hes5: (TS21, RNA in situ) PMID:22735158; (TS23, RNA in situ) PMID:16602821
- Hes6: (TS23, RNA in situ) PMID:16602821; (TS22, RNA in situ) PMID:14681479
- Hexb (hexosaminidase B): (TS22, RNA in situ) PMID:14681479
- Hgd: (TS22, RNA in situ) PMID:14681479
- Hgf (hepatocyte growth factor): (TS23, RNA in situ) PMID:23548689; (TS23, RNA in situ) PMID:16602821
- Hgh1: (TS23, RNA in situ) PMID:16602821
- Hgsnat: (TS23, RNA in situ) PMID:16602821
- Hhex: (TS23, RNA in situ) PMID:16602821
- Hif1a: (TS23, RNA in situ) PMID:16602821
- Hipk2: (TS22, RNA in situ) PMID:14681479
- Hira: (TS23, RNA in situ) PMID:16602821
- Hk1: (TS22, RNA in situ) PMID:17626619; (TS22, RNA in situ) PMID:14681479
- Hk2: (TS22, RNA in situ) PMID:14681479; (TS22, RNA in situ) PMID:17626619
- Hk3: (TS22, RNA in situ) PMID:17626619
- Hlf: (TS22, RNA in situ) PMID:14681479
- Hmbs: (TS22, RNA in situ) PMID:14681479
- Hmgcs1: (TS22, RNA in situ) PMID:14681479
- Hmgn1: (TS22, RNA in situ) PMID:14681479
- Hmgn2: (TS23, RNA in situ) PMID:25191221
- Hmox1: (TS20, immunohistochemistry) PMID:37480265
- Hmox2: (TS22, RNA in situ) PMID:14681479
- Hnf1b (HNF1 homeobox B): (TS22, RNA in situ) PMID:14681479
- Hnrnpab: (TS23, RNA in situ) PMID:16602821
- Hnrnpd: (TS23, RNA in situ) PMID:16602821
- Hnrnpdl: (TS22, RNA in situ) PMID:14681479; (TS23, RNA in situ) PMID:16602821
- Hnrnph3 (heterogeneous nuclear ribonucleoprotein H3): (TS23, RNA in situ) PMID:16602821
- Homer1: (TS22, immunohistochemistry) PMID:32070057; (TS23, RNA in situ) PMID:16602821; 2 more
- Homer2: (TS22, immunohistochemistry) PMID:32070057; (TS22, RNA in situ) PMID:32070057
- Homer3: (TS22, RNA in situ) PMID:32070057; (TS22, immunohistochemistry) PMID:32070057
- Hoxa2: (TS22, RNA in situ) PMID:14681479
- Hoxa9: (TS23, RNA in situ) PMID:16602821
- Hoxc5: (TS23, RNA in situ) PMID:16602821
- Hoxd10: (TS22, RNA in situ) PMID:14681479
- Hpgds: (TS22, RNA in situ) PMID:14681479
- Hprt1: (TS22, RNA in situ) PMID:14681479; (TS23, RNA in situ) PMID:16602821
- Hs3st1: (TS22, RNA in situ) PMID:14681479
- Hs3st2: (TS22, RNA in situ) PMID:14681479
- Hs3st3b1: (TS22, RNA in situ) PMID:14681479
- Hs3st4: (TS22, RNA in situ) PMID:14681479
- Hs3st6: (TS22, RNA in situ) PMID:14681479
- Hs6st1: (TS22, RNA in situ) PMID:14681479
- Hs6st2: (TS22, RNA in situ) PMID:14681479
- Hsd11b1: (TS22, RNA in situ) PMID:14681479
- Hsd17b10 (hydroxysteroid (17-beta) dehydrogenase 10): (TS22, RNA in situ) PMID:14681479
- Hsd17b4: (TS22, RNA in situ) PMID:14681479
- Hsd3b1: (TS22, RNA in situ) PMID:14681479
- Hsd3b4 (hydroxy-delta-5-steroid dehydrogenase, 3 beta- and steroid delta-isomerase 4): (TS22, RNA in situ) PMID:14681479
- Hsd3b6: (TS22, RNA in situ) PMID:14681479
- Hsd3b8: (TS22, RNA in situ) PMID:14681479
- Hsd3b9: (TS22, RNA in situ) PMID:14681479
- Hsp90ab1 (heat shock protein 90 alpha (cytosolic), class B member 1): (TS23, RNA in situ) PMID:16602821
- Hspa12a: (TS23, RNA in situ) PMID:16602821
- Hspa12b: (TS23, RNA in situ) PMID:16602821
- Hspb7: (TS22, RNA in situ) PMID:14681479
- Hspb8: (TS22, RNA in situ) PMID:14681479
- Htr1a (5-hydroxytryptamine (serotonin) receptor 1A): (TS20, RNA in situ) PMID:18499474
- Htr1b: (TS23, RNA in situ) PMID:16602821
- Htr1d: (TS23, RNA in situ) PMID:16602821
- Htr1f: (TS23, RNA in situ) PMID:16602821
- Htr2a: (TS23, RNA in situ) PMID:16602821
- Htr2b: (TS23, RNA in situ) PMID:16602821
- Htr3a (5-hydroxytryptamine (serotonin) receptor 3A): (TS23, RNA in situ) PMID:16602821
- Htr4: (TS23, RNA in situ) PMID:16602821; (TS23, immunohistochemistry) PMID:19998416
- Htr5a: (TS23, RNA in situ) PMID:16602821
- Htr5b: (TS23, RNA in situ) PMID:16602821
- Iars1: (TS22, RNA in situ) PMID:14681479
- Iars2: (TS22, RNA in situ) PMID:14681479
- Icam2: (TS23, RNA in situ) PMID:16602821
- Id2: (TS24, RNA in situ) PMID:21060110; (TS21, RNA in situ) PMID:21060110; 6 more
- Id4: (TS23, RNA in situ) PMID:16766700
- Ide: (TS22, RNA in situ) PMID:14681479
- Idh1: (TS22, RNA in situ) PMID:14681479
- Idh2: (TS22, RNA in situ) PMID:17626619; (TS22, RNA in situ) PMID:14681479
- Idh3a: (TS22, RNA in situ) PMID:14681479; (TS22, RNA in situ) PMID:17626619
- Idh3b: (TS22, RNA in situ) PMID:17626619; (TS22, RNA in situ) PMID:14681479
- Idh3g: (TS22, RNA in situ) PMID:17626619; (TS22, RNA in situ) PMID:14681479
- Idi1: (TS22, RNA in situ) PMID:14681479
- Ier5: (TS23, RNA in situ) PMID:16602821
- Ifi44: (TS23, RNA in situ) PMID:16602821
- Ifit1: (TS22, RNA in situ) PMID:14681479
- Ifit2: (TS22, RNA in situ) PMID:14681479
- Ifnar1: (TS22, RNA in situ) PMID:14681479; (TS23, RNA in situ) PMID:16602821
- Ifngr2: (TS22, RNA in situ) PMID:14681479
- Igdcc3: (TS23, RNA in situ) PMID:16602821
- Igf1: (TS23, RNA in situ) PMID:16602821
- Igf2: (TS22, RNA in situ) PMID:14681479
- Igfbp2 (insulin-like growth factor binding protein 2): (TS23, RNA in situ) PMID:16602821
- Igfbp5: (TS23, RNA in situ) PMID:16602821
- Igfbpl1 (insulin-like growth factor binding protein-like 1): (TS26, RNA in situ) PMID:17175204; (TS20, RNA in situ) PMID:17175204; 4 more
- Ikzf1: (TS22, RT-PCR) PMID:18799682
- Ikzf4: (TS23, RNA in situ) PMID:16602821
- Il10rb: (TS22, RNA in situ) PMID:14681479
- Impa1: (TS22, RNA in situ) PMID:14681479
- Impa2: (TS22, RNA in situ) PMID:14681479
- Impdh2: (TS22, RNA in situ) PMID:14681479
- Inka2: (TS28, RNA in situ) PMID:26292052
- Inmt (indolethylamine N-methyltransferase): (TS22, RNA in situ) PMID:14681479
- Inpp5d: (TS22, RNA in situ) PMID:14681479
- Inppl1: (TS22, RNA in situ) PMID:14681479
- Insig2: (TS23, RNA in situ) PMID:16602821
- Insm1: (TS22, RNA in situ) PMID:14681479; (TS20, RNA in situ) PMID:18205207
- Insm2: (TS23, RNA in situ) PMID:16602821
- Intu: (TS23, RNA in situ) PMID:16602821
- Invs: (TS23, RNA in situ) PMID:21267068
- Ip6k1 (inositol hexaphosphate kinase 1): (TS22, RNA in situ) PMID:14681479
- Ip6k2 (inositol hexaphosphate kinase 2): (TS22, RNA in situ) PMID:14681479
- Ipo8: (TS23, RNA in situ) PMID:16602821
- Irak4: (TS23, RNA in situ) PMID:16602821
- Ireb2: (TS22, RNA in situ) PMID:14681479
- Irx2: (TS22, RNA in situ) PMID:14681479
- Irx3: (TS23, RNA in situ) PMID:16602821
- Islr2: (TS22, RNA in situ) PMID:14681479
- Itga3: (TS23, RNA in situ) PMID:16602821
- Itga4: (TS22, RNA in situ) PMID:14681479
- Itgb1: (TS23, RNA in situ) PMID:16602821
- Itm2b (integral membrane protein 2B): (TS23, RNA in situ) PMID:16602821
- Itm2c: (TS23, RNA in situ) PMID:16602821
- Itpa: (TS22, RNA in situ) PMID:14681479
- Itpk1: (TS22, RNA in situ) PMID:14681479
- Itpr1: (TS26, RT-PCR) PMID:30995482
- Itsn1: (TS22, RNA in situ) PMID:14681479
- Itsn2: (TS23, RNA in situ) PMID:16602821
- Ivd (isovaleryl coenzyme A dehydrogenase): (TS22, RNA in situ) PMID:14681479
- Jade3 (jade family PHD finger 3): (TS22, RNA in situ) PMID:34321999
- Jag1: (TS23, RNA in situ) PMID:16602821
- Jag2: (TS23, RNA in situ) PMID:16602821
- Jam2 (junction adhesion molecule 2): (TS22, RNA in situ) PMID:14681479
- Jarid2 (jumonji and AT-rich interaction domain containing 2): (TS22, RNA in situ) PMID:14681479
- Jmjd6: (TS23, RNA in situ) PMID:16602821
- Jph3: (TS22, RNA in situ) PMID:33760820
- Jph4: (TS23, RNA in situ) PMID:16602821
- Jun: (TS22, RNA in situ) PMID:14681479
- Jund: (TS22, RNA in situ) PMID:14681479
- Kantr: (TS28, knock-in reporter) PMID:26034286
- Kars1: (TS22, RNA in situ) PMID:14681479
- Kat6a: (TS28, knock-in reporter) PMID:24646517
- Kcnab2: (TS23, RNA in situ) PMID:16602821
- Kcnab3 (potassium voltage-gated channel, shaker-related subfamily, beta member 3): (TS23, RNA in situ) PMID:16602821
- Kcnc1: (TS28, RT-PCR) PMID:21912965; (TS28, western) PMID:21912965
- Kcnc2: (TS28, RT-PCR) PMID:21912965
- Kcnc3: (TS28, RT-PCR) PMID:21912965
- Kcnc4: (TS28, RT-PCR) PMID:21912965
- Kcnh3 (potassium voltage-gated channel, subfamily H (eag-related), member 3): (TS21, RNA in situ) PMID:27224923
- Kcnh5: (TS23, RNA in situ) PMID:16602821
- Kcnip4: (TS23, RNA in situ) PMID:16602821
- Kcnj15: (TS22, RNA in situ) PMID:14681479
- Kcnj9: (TS23, RNA in situ) PMID:16602821
- Kcnma1: (TS28, RT-PCR) PMID:20131966; (TS26, RT-PCR) PMID:20131966
- Kcnq2: (TS28, RT-PCR) PMID:30995482; (TS27, RT-PCR) PMID:30995482
- Kctd13: (TS23, RNA in situ) PMID:16602821
- Kctd18: (TS23, RNA in situ) PMID:16602821
- Kdm1a (lysine (K)-specific demethylase 1A): (TS26, RT-PCR) PMID:30995482
- Kdm1b: (TS22, RNA in situ) PMID:14681479
- Kdm5b: (TS20, RT-PCR) PMID:33627187
- Kera: (TS23, RNA in situ) PMID:16602821
- Khk: (TS23, RNA in situ) PMID:16602821

Structure: neocortex
Identifier: EMAPA:32842
Parent terms: part of cerebral cortex; part of pallium
Child terms with annotated genes: neocortex layer (511); neocortex region (326); prelimbic area (11)
